Organism: Mus musculus
Source: Alliance of Genome Resources curated wild-type expression
Aspect: anatomical structure

Genes expressed here (1):
- Nefm (neurofilament, medium polypeptide): (TS28, immunohistochemistry) PMID:10707970

Structure: anterior commissure posterior part
Identifier: EMAPA:37410
Parent terms: part of anterior commissure
